Hyperoxaluria
Homo sapiens, Enrichr library Rare Diseases GeneRIF ARCHS4 Predictions

Set type: genes associated with a disease
Resource: https://www.ncbi.nlm.nih.gov/gene/about-generif

Genes (200):
ARHGEF10L, SEC16B, CFHR3, GLYAT, SERPINC1, CYP4A11, EPHX1, SLC17A4, CYP4F12, TMEM82, AGXT2, SELENOP, PCK1, TDO2, UGT1A4, CFHR2, CYP2J2, HSD17B6, POR, HGD, SERPINA4, F11, SLC22A1, GBP7, C5,
CFHR5, GLYATL1, SERPINA1, ACOT12, F12, CYP2D6, CYP2C18, FGA, ASGR2, HABP2, AGXT, PON1, FGG, ORM1, MBL2, FGL1, UGT2B7, SAA4, CFB, PRAP1, C3P1, ACOX2, F7, PLA2G12B, ABCB11,
CFHR4, FGB, KNG1, C2, F13B, UGT2B15, C4A, MST1, HNF4A, APOF, C3, C9, UGT2B4, PLGLB2, SLC22A7, GPT, CYP2C8, C6, ABCB4, ANGPTL3, BAAT, MTND4P20, CCL15-CCL14, FTCD, CYP8B1,
ARG1, TAT, PAH, RBP4, EHHADH, PRODH2, SLC5A9, FABP1, HP, GYS2, ITIH1, DPYS, AGT, ADH1A, ANPEP, CPB2, F2, C8A, ALDOB, SLC25A47, RP5-966M1.6, ABCG8, TF, SERPIND1, ALB,
GLYCTK, BHMT2, AMBP, ENTPD5, UGT1A3, ORM2, ADH6, AKR7A3, HPD, APOC3, BHMT, SLC38A3, G6PC1, PLG, GBA3, INHBC, CYP2C9, TM4SF5, ANG, NR1H4, HGFAC, RBP5, APOC1, SLC10A1, OTC,
ADH1C, VTN, CYP2E1, RP4-608O15.3, HPN, SDS, ASL, TMPRSS6, APOH, ACY1, KHK, NAT2, APOA5, CYP27A1, C8B, CYP4A22, MST1P2, CFHR1, APCS, C4BPA, APOC2, CREB3L3, UGT2B10, PGLYRP2, SLC39A5,
CYP2A6, MASP2, MOGAT2, SEPHS2, SLCO1B1, SLC28A1, ABCG5, GJB1, TMEM176A, AKR1C4, GNMT, HAO1, SEMA4G, ALDH4A1, SLC39A14, CYP4F2, GCKR, SERPINF2, APOC4-APOC2, MLXIPL, FMO3, MAT1A, ITIH4, ADH4, MTTP,
UROC1, CYP2B6, ABCC6, ACSM2A, A1CF, HRG, AADAC, ACSM2B, PROC, MTARC2, PCK2, ASGR1, SLC2A2, GLTPD2, NR1I2, ITIH3, HPR, SLCO2B1, F9, CES2, ACSM5, UGT1A9, HAO2, HPX, AFM
